Organism: Homo sapiens
Source: Enrichr library Azimuth 2023
Set type: marker genes of a cell type
Resource: https://azimuth.hubmapconsortium.org/

Genes (9):
- GRID2 (glutamate ionotropic receptor delta type subunit 2)
- KLHL14 (kelch like family member 14)
- LINC00943 (long independently transcribed non-coding RNA 943)
- LINC02906 (long independently transcribed non-coding RNA 2906)
- MPPED2 (metallophosphoesterase domain containing 2)
- PDCL2 (phosducin like 2)
- PTPRD (protein tyrosine phosphatase receptor type D)
- SST (somatostatin)
- TMTC2 (transmembrane O-mannosyltransferase targeting cadherins 2)

Gene list: Motor Cortex-cross-species cluster-Sst+ GABAergic Neuron 4
